GO term: mitotic spindle midzone assembly
Species: Xenopus laevis
Database: Gene Ontology annotations
Description: The cell cycle process in which the aggregation, arrangement and bonding together of a set of components forms the spindle midzone.
Identifier: GO:0051256
Synonyms: mitotic spindle midzone biogenesis; mitotic spindle midzone biosynthesis; mitotic spindle midzone formation; spindle midzone assembly involved in mitosis; spindle midzone biogenesis involved in mitosis; spindle midzone formation involved in mitosis
Parent terms: is a spindle midzone assembly; is a mitotic cell cycle process; part of mitotic spindle elongation; part of mitotic spindle assembly
Aspect: biological process
Evidence codes: ISS sequence or structural similarity

Genes annotated directly (2):
- aurkb.L (aurora kinase B L homeolog): acts upstream of or within, ISS
- aurkb.S (aurora kinase B S homeolog): acts upstream of or within, ISS
